# cannabis dependence

Organism: Mus musculus
Source: Alliance of Genome Resources disease annotations
Evidence codes: IEA electronic annotation

A drug dependence that involves the continued use of cannabis despite problems related to use of the substance.

Associated genes (7):
- Abcb1a (ATP-binding cassette, sub-family B member 1A): implicated via orthology, IEA based on ABCB1 (Hsa)
- Abcb1b (ATP-binding cassette, sub-family B member 1B): implicated via orthology, IEA based on ABCB1 (Hsa)
- Ache (acetylcholinesterase): implicated via orthology, IEA based on ACHE (Hsa)
- Chrm5 (cholinergic receptor, muscarinic 5): implicated via orthology, IEA based on CHRM5 (Hsa)
- Comt (catechol-O-methyltransferase): implicated via orthology, IEA based on COMT (Hsa)
- Hcrt (hypocretin): marker via orthology, IEA based on HCRT (Hsa)
- Nrg1 (neuregulin 1): implicated via orthology, IEA based on NRG1 (Hsa)

Identifier: DOID:1849
Synonyms: marijuana dependence
Parent terms: is a hallucinogen dependence
